GO term: physiological cardiac muscle hypertrophy
Species: Rattus norvegicus
Database: Gene Ontology annotations
Description: The enlargement or overgrowth of all or part of the heart muscle due to an increase in size of cardiac muscle cells without cell division. This process contributes to the developmental growth of the heart.
Identifier: GO:0003301
Parent terms: is a physiological muscle hypertrophy; is a cardiac muscle hypertrophy; part of cardiac muscle tissue growth
Child terms with annotated genes: cell growth involved in cardiac muscle cell development (26)
Aspect: biological process
Evidence codes: IMP mutant phenotype

Genes annotated directly (1):
- Mir223 (microRNA 223): involved in, IMP PMID:27226563

Further genes annotated to more specific terms (26):
Adra1a Adra1b Agt Agtr2 Akap13 Ang2 Camk2d Gata4 Gsk3b Map2k4 Meis1 Mir195 Mir199a2 Mir21 Mir214 Mir23a Mir23b Mir24-1 Mir24-2 Myl2 Myocd Nppa Nppb Pdlim5 Prkg1
Sorbs2
